# hyphal growth: increased rate

Organism: Candida albicans SC5314
Source: Candida Genome Database phenotype annotations

Genes whose perturbation gives this phenotype (1):
- HSL1 (protein kinase): null, homozygous diploid, classical genetics, increased hyphal cell length PMID:15659158
